# primary ciliary dyskinesia 49

Organism: Mus musculus
Source: Alliance of Genome Resources disease annotations
Evidence codes: IEA electronic annotation

A primary ciliary dyskinesia characterized by onset of recurrent respiratory infections, chronic cough, and bronchiectasis in early childhood due to defective ciliary clearance and male infertility due to defective flagellar morphology and function that has material basis in compound heterozygous mutation in the CFAP74 gene on chromosome 1p36. Situs abnormalities have not been reported.

Associated genes (1):
- Cfap74 (cilia and flagella associated protein 74): implicated via orthology, IEA based on CFAP74 (Hsa)

Identifier: DOID:0070762
Synonyms: CFAP74-related condition; CILD49; primary ciliary dyskinesia-49 without situs inversus
Parent terms: is a autosomal recessive disease; is a primary ciliary dyskinesia
